Compound: PRT062607
Species: Homo sapiens
Database: Probes & Drugs

Targets (13):
- FGR (FGR proto-oncogene, Src family tyrosine kinase): inhibitor; biochemical pActivity 7.09
- FLT3 (fms related receptor tyrosine kinase 3): biochemical pActivity 6.86
- JAK2 (Janus kinase 2): biochemical pActivity 5.76
- KCNH2 (potassium voltage-gated channel subfamily H member 2): biochemical pActivity 5.04; cellular pActivity 5.07
- LCK (LCK proto-oncogene, Src family tyrosine kinase): biochemical pActivity 6.52
- LYN (LYN proto-oncogene, Src family tyrosine kinase): biochemical pActivity 6.66
- MAP3K9 (mitogen-activated protein kinase kinase kinase 9): inhibitor; biochemical pActivity 7.06
- PAK5 (p21 (RAC1) activated kinase 5): biochemical pActivity 6.78
- PRKCA (protein kinase C alpha): biochemical pActivity 7.05
- SRC (SRC proto-oncogene, non-receptor tyrosine kinase): biochemical pActivity 6.61
- SYK (spleen associated tyrosine kinase): inhibitor; biochemical pActivity 9.0; cellular pActivity 5.63
- YES1 (YES proto-oncogene 1, Src family tyrosine kinase): biochemical pActivity 6.91
- ZAP70 (zeta chain of T cell receptor associated protein kinase 70): biochemical pActivity 7.2; cellular pActivity 5.74
